Organism: Mus musculus
Source: MSigDB 2026.2.Mm, Mammalian Phenotype Ontology

Members (15):
- Ptpro (protein tyrosine phosphatase receptor type O)
- Clcnkb (chloride channel, voltage-sensitive Kb)
- Kcnj1 (potassium inwardly-rectifying channel, subfamily J, member 1)
- Ren1 (renin 1 structural)
- Col4a3 (collagen, type IV, alpha 3)
- Gata5 (GATA binding protein 5)
- Lgmn (legumain)
- Sgk1 (serum/glucocorticoid regulated kinase 1)
- Adcy3 (adenylate cyclase 3)
- Ptgs2 (prostaglandin-endoperoxide synthase 2)
- Abcg2 (ATP binding cassette subfamily G member 2 (Junior blood group))
- Crim1 (cysteine rich transmembrane BMP regulator 1)
- Umod (uromodulin)
- Hnf1a (HNF1 homeobox A)
- Vegfa (vascular endothelial growth factor A)

Set: MP_DECREASED_RENAL_GLOMERULAR_FILTRATION_RATE
less than the normal volume of water filtered out of the plasma through glomerular capillary walls into the Bowman's capsule per unit time
Exact source: MP:0005528
